# purine nucleoside metabolic process

Organism: Schizosaccharomyces pombe
Source: Gene Ontology annotations
Aspect: biological process
Evidence codes: IC inferred by curator

The chemical reactions and pathways involving one of a family of organic molecules consisting of a purine base covalently bonded to a sugar ribose (a ribonucleoside) or deoxyribose (a deoxyribonucleoside).

Genes annotated directly (2):
- suc22 (ribonucleotide reductase small subunit Suc22): involved in, IC
- SPOM_SPBC800.11 (inosine-uridine-preferring nucleoside hydrolase): involved in, IC

Further genes annotated to more specific terms (18):
- apt1 (adenine phosphoribosyltransferase)
- mde1 (5'-methylthioribulose-1-phosphate dehydratase)
- isn1 (IMP 5'-nucleotidase)
- SPOM_SPAC17G6.03 (phosphoprotein phosphatase)
- ade2 (adenylosuccinate synthetase Ade2)
- utr4 (methionine salvage haloacid dehalogenase-like hydrolase)
- SPOM_SPAC1039.02 (phosphoprotein phosphatase)
- SPOM_SPAC9.06C (5'-methylthioribulose-1-phosphate dehydratase)
- SPOM_SPAC1805.16C (purine nucleoside phosphorylase)
- ado1 (adenosine kinase)
- hpt1 (xanthine phosphoribosyltransferase)
- mri1 (methylthioribose-1-phosphate isomerase)
- adi1 (acireductone dioxygenase family protein)
- urh2 (uridine ribohydrolase)
- pgm2 (phosphoglucomutase)
- mta1 (S-methyl-5-thioadenosine phosphorylase)
- SPOM_SPBC8D2.18C (adenosylhomocysteinase)
- urh1 (uridine ribohydrolase)

Identifier: GO:0042278
Synonyms: purine nucleoside metabolism
Parent terms: is a nucleoside metabolic process; is a purine-containing compound metabolic process
Child terms with annotated genes: purine nucleoside catabolic process (5); purine nucleoside biosynthetic process (6); purine deoxyribonucleoside metabolic process (1); purine ribonucleoside metabolic process (16)
